Gene signatures from one study
Organism: Mus musculus
Source: MSigDB 2026.2.Mm, chemical and genetic perturbations
Publication: Schmahl J et al., PMID 17143286

Growth factor signaling leads to the induction or repression of immediate early genes, but how these genes act collectively as effectors of downstream processes remains unresolved. We have used gene trap-coupled microarray analysis to identify and mutate multiple platelet-derived growth factor (PDGF) intermediate early genes in mice. Mutations in these genes lead to a high frequency of phenotypes that affect the same cell types and processes as those controlled by the PDGF pathway. We conclude that these genes form a network that controls specific processes downstream of PDGF signaling.

SCHMAHL_PDGF_SIGNALING
These genes form a a network that controls specific processes downstream of PDGF signaling. Source: Table 1S.
12 genes: 2610005L07Rik, Arid5b, Csrnp1, Gm60931, Myo1e, Plekha1, Schip1, Sgpl1, Tiparp, Txnip, Zfand5, Zfp950
